# caveola assembly

Organism: Gallus gallus
Source: Gene Ontology annotations
Aspect: biological process
Evidence codes: IBA biological aspect of ancestor; IEA electronic annotation

The aggregation, arrangement and bonding together of a set of components to form a caveola. A caveola is a plasma membrane raft that forms a small pit, depression, or invagination that communicates with the outside of a cell and extends inward, indenting the cytoplasm and the cell membrane.

Genes annotated directly (5):
- CAV1 (caveolin 1): involved in, IEA; IBA
- CAV2 (caveolin 2): involved in, IEA; IBA
- CAV3 (caveolin 3): involved in, IEA; IBA
- ILK (integrin linked kinase): involved in, IEA
- PACSIN2 (protein kinase C and casein kinase substrate in neurons 2): involved in, IEA

Identifier: GO:0070836
Synonyms: caveola formation
Parent terms: is a plasma membrane raft assembly
